Transcription factor: HOXA7 (homeobox A7)
Species: Homo sapiens
Database: ChEA3 tissue library, endocrine glands
Content: genes co-expressed with the factor in samples of this tissue

Co-expressed genes (300):
RPL21P131, C2orf80, RPL5P6, RP11-555K12.2, CCDC28B, RPL29P33, CRYBB2, CTD-2583A14.9, RGPD4, DAZAP2P1, RPS2P35, RP11-972K6.1, LRFN1, ERP29P1, RP11-196I18.3, RP11-820K3.2, EEF1A1P42, RMI2, RP11-211N8.3, OSR2, RP11-272G22.2, MTCO2P15, RP11-409K15.1, TUBB7P, RP11-277B15.1,
HMGN2P27, RPSAP17, SLC17A8, AC008264.4, CDK4P1, CDC20P1, RP11-570P14.1, TIGD5, TUBBP10, KCTD21, RP11-79P5.3, TRMT61B, RP11-509M23.1, RPL21P28, PTTG2, DEPDC5, AC090804.1, AKR1D1, RP4-673D20.3, HNRNPCP4, SPDYA, TST, HDHD3, YBEY, PMS2P5,
CCDC34, RPS2P52, IFI35, CNGA1, OTX1, CHCHD5, CTD-2192J16.24, CHCHD6, PATE4, ONECUT1, COPS7A, NSUN7, MIGA2, BLOC1S4, GPR26, INTS12, FNDC10, SYNGR1, RP11-864G5.1, CDC20, NUDT15, CUL7, CTD-2369P2.12, RP11-104D3.2, MTCO3P21,
BSCL2, TPSB2, CFAP418, PLA2G4D, RP11-313P13.4, IMPG2, DPF2, MRPL50P2, HMGN2P4, ACTR3C, CAVIN3, RPL31P7, ZNF749, THNSL1, ATG9A, RP11-180P8.5, DDX56, GLI4, PCDHA5, FAM234A, CLNK, PFDN1, TRIM6, ATG4B, MRPS26,
RFC2, OTUB2, MAML3, USP9YP4, PSMA7, MPST, ST20-MTHFS, GAP43, GPRASP2, PEX11B, EEF1B2P3, RPUSD2, DNAH9, SPIN4, RP11-6K23.1, EXOSC3, APOH, FAM153A, MTHFS, RPL7AP31, HMGN2, EXOSC3P1, SPMIP5, RPL36AP26, GTSE1,
DDT, NADK2, RP11-597G23.1, NDUFS3, EEF1A1P38, CDT1, FOXD2, UPK3B, CPSF3, RP11-166B2.1, LYAR, ZNF239, AC079753.4, POLE3, APEX2, AC068044.1, HSPE1P11, COMMD7, FAU, RP11-44F14.1, NDUFA11, WDR97, TP53RK, RP11-364L4.1, RPS7P15,
RAD9B, HSPA9P1, ASPSCR1, ZFAND4, AC009060.2, DLAT, MSI1, UQCR10, GPT2, PDF, ZC3H18, RP11-477G18.1, CTNNBIP1, VSX1, CTD-2547L16.3, FXN, TIRAP, CCT7, BANP, RP11-326E7.1, UQCC3, TMEM132B, PCDHA9, ZNF326, NDUFS8,
ARL5C, C8orf76, RP11-393N4.2, WDR45, CHKB-CPT1B, ZBTB45, RPSAP69, RPS2P4, ZNF69, PEBP1P2, RP11-209M4.1, AL022067.1, AC098614.2, PORCN, CLUL1, COMMD8, SENP3-EIF4A1, BCL7A, COX8A, VSIR, RPS2P46, KBTBD8, MED18, LIN37, CFDP1,
ITFG2, CTB-159G17.3, SYT15, LGSN, ZNF19, H2AZ1, WDR12, COL2A1, ROGDI, BHMT2, TMEM126B, SHARPIN, STX1B, FAR2P2, MIS18A, RP11-849H4.2, KNOP1, C1orf52, OPA3, ARNT, RP1-182O16.1, SLCO1A2, DPM3, CENPN, MRFAP1L1,
RPS9P1, RPL24P2, PTCD2, MYL5, RP11-506B6.7, RPS23P8, RP13-198D9.4, RP11-253E3.1, SPSB4, RP11-16L9.1, DHRS12, LRRC74BNL, SVBP, PCBD2, UQCRFS1, ZKSCAN3, SNRPD3, KLHL27, NDUFA2, COX14, RAB9A, RP11-231P20.2, VPS54, SLC22A20P, UBIAD1,
COMT, GOLPH3L, EIF2S2P4, MGST3, SLC25A34, MICOS10, LEAP2, RPSAP49, FAM153CP, TAS2R4, APIP, HSP90AA2P, BANF1P3, ANKRD10, RPS7P10, SERF2, BUD23, FMO3, NACA3P, FCAR, PTTG1, FAM9C, SIKE1, TPRKB, GIMAP2,
RHOJ, ZNF43, TRHDE, TRPM6, DNAH2, PLPP5, CTRC, DSTNP2, PRELID1, NSFL1C, ZNF816, SIVA1, RIN1, DDTL, FADS6, DEDD, PRAF2, UFC1, HIBCH, DPYSL5, BSND, RP1-72A23.3, DLK1, PHF20, HSF2
